# hypertensive retinopathy

Organism: Xenopus tropicalis
Source: Alliance of Genome Resources disease annotations
Evidence codes: IEA electronic annotation

Degenerative changes to the RETINA due to HYPERTENSION.

Associated genes (4):
- apcs.2 (amyloid P component, serum, gene 2): marker via orthology, IEA based on CRP (Hsa)
- apcs.3 (amyloid P component, serum gene 1): marker via orthology, IEA based on CRP (Hsa)
- crp.1 (C-reactive protein, pentraxin-related, gene 1): marker via orthology, IEA based on CRP (Hsa)
- crp.2 (C-reactive protein, pentraxin-related, gene 2): marker via orthology, IEA based on CRP (Hsa)

Identifier: DOID:11561
Synonyms: Hypertensive Retinopathies
Parent terms: is a hypertension; is a retinal disease
